GO term: neurotransmitter receptor localization to postsynaptic specialization membrane
Species: Mus musculus
Database: Gene Ontology annotations
Description: A process in which a neurotransmitter is transported to, or maintained in, a location within the membrane adjacent to a postsynaptic specialization (e.g. postsynaptic density).
Identifier: GO:0099645
Synonyms: neurotransmitter receptor localisation in postsynaptic specialization membrane
Parent terms: is a protein-containing complex localization; is a receptor localization to synapse; is a regulation of postsynaptic membrane neurotransmitter receptor levels; is a protein localization to postsynaptic specialization membrane
Aspect: biological process
Evidence codes: IBA biological aspect of ancestor; IDA direct assay; IEA electronic annotation; IEP expression pattern; IMP mutant phenotype; ISO sequence orthology

Genes annotated directly (23):
- Lgi1 (leucine-rich repeat LGI family, member 1): involved in, IDA (occurs in glutamatergic synapse; occurs in hippocampal formation) PMID:20133599; IMP (occurs in glutamatergic synapse; occurs in hippocampal formation) PMID:20133599
- C1ql3 (C1q-like 3): involved in, IDA (occurs in hippocampal mossy fiber to CA3 synapse) PMID:27133466; IMP (occurs in hippocampal mossy fiber to CA3 synapse) PMID:27133466
- Olfm2 (olfactomedin 2): involved in, IDA (occurs in glutamatergic synapse; occurs in cerebral cortex) PMID:25218043; IDA (occurs in glutamatergic synapse; occurs in retina) PMID:25218043; IMP (occurs in glutamatergic synapse; occurs in cerebral cortex) PMID:25218043; IMP (occurs in glutamatergic synapse; occurs in retina) PMID:25218043
- Adam22 (a disintegrin and metallopeptidase domain 22): involved in, IDA (occurs in glutamatergic synapse; occurs in brain) PMID:16990550; IDA (occurs in glutamatergic synapse; occurs in hippocampal formation) PMID:16990550; IMP (occurs in glutamatergic synapse; occurs in brain) PMID:16990550; IMP (occurs in glutamatergic synapse; occurs in hippocampal formation) PMID:16990550
- Dlg2 (discs large MAGUK scaffold protein 2): involved in, IDA (occurs in glutamatergic synapse; occurs in hippocampal formation) PMID:17046693; IEP (occurs in glutamatergic synapse; occurs in hippocampal formation) PMID:17046693; IMP (occurs in glutamatergic synapse; occurs in hippocampal formation) PMID:17046693
- Neto1 (neuropilin (NRP) and tolloid (TLL)-like 1): involved in, IDA (occurs in glutamatergic synapse; occurs in hippocampal formation) PMID:26720915; IMP (occurs in glutamatergic synapse; occurs in hippocampal formation) PMID:26720915; IBA
- Cnih3 (cornichon family AMPA receptor auxiliary protein 3): involved in, IDA (occurs in glutamatergic synapse; occurs in hippocampal formation) PMID:23522044; IMP (occurs in glutamatergic synapse; occurs in hippocampal formation) PMID:23522044
- Erbb2 (erb-b2 receptor tyrosine kinase 2): involved in, IDA (occurs in neuromuscular junction) PMID:22184199; IMP (occurs in neuromuscular junction) PMID:22184199; IEA
- Dlg4 (discs large MAGUK scaffold protein 4): involved in, IDA (occurs in glutamatergic synapse; occurs in hippocampal formation) PMID:17046693; IEP (occurs in glutamatergic synapse; occurs in hippocampal formation) PMID:17046693; IMP (occurs in glutamatergic synapse; occurs in hippocampal formation) PMID:17046693
- Cacng7 (calcium channel, voltage-dependent, gamma subunit 7): involved in, IDA (occurs in glutamatergic synapse; occurs in cerebellum) PMID:23872597; IEP (occurs in glutamatergic synapse; occurs in cerebellum) PMID:23872597; IMP (occurs in glutamatergic synapse; occurs in cerebellum) PMID:23872597
- Nptxr (neuronal pentraxin receptor): involved in, IDA (occurs in hippocampal formation) PMID:27986928; IMP (occurs in hippocampal formation) PMID:27986928
- Lhfpl4 (lipoma HMGIC fusion partner-like protein 4): involved in, IDA (occurs in GABA-ergic synapse; occurs in hippocampal formation) PMID:28279354; IMP (occurs in GABA-ergic synapse; occurs in hippocampal formation) PMID:28279354
- Erbb4 (erb-b2 receptor tyrosine kinase 4): involved in, IDA (occurs in neuromuscular junction) PMID:22184199; IMP (occurs in neuromuscular junction) PMID:22184199; IEA
- Gphn (gephyrin): involved in, IDA (occurs in GABA-ergic synapse; occurs in spinal cord) PMID:10531433; IDA (occurs in GABA-ergic synapse; occurs in hippocampal formation) PMID:10531433; IMP (occurs in GABA-ergic synapse; occurs in spinal cord) PMID:10531433; IMP (occurs in GABA-ergic synapse; occurs in hippocampal formation) PMID:10531433; 2 more
- Neto2 (neuropilin (NRP) and tolloid (TLL)-like 2): involved in, IBA; ISO; IEA
- Nrxn3 (neurexin III): involved in, IDA (occurs in glutamatergic synapse; occurs in hippocampal formation) PMID:27133466; IMP (occurs in glutamatergic synapse; occurs in hippocampal formation) PMID:27133466
- Vwc2 (von Willebrand factor C domain containing 2): involved in, IDA (occurs in glutamatergic synapse; occurs in hippocampal formation) PMID:37591201; IMP (occurs in glutamatergic synapse; occurs in hippocampal formation) PMID:37591201
- Rapsn (receptor-associated protein of the synapse): involved in, IMP (part of neuromuscular junction development) PMID:14622576; IDA (occurs in neuromuscular junction) PMID:27839998; IMP (occurs in neuromuscular junction) PMID:27839998; IMP (part of neuromuscular junction development) PMID:8653787
- Dlg1 (discs large MAGUK scaffold protein 1): involved in, IDA (occurs in glutamatergic synapse; occurs in hippocampal formation) PMID:20133708; IEP (occurs in glutamatergic synapse; occurs in hippocampal formation) PMID:20133708; IMP (occurs in glutamatergic synapse; occurs in hippocampal formation) PMID:20133708; ISO; 1 more
- C1ql2 (complement component 1, q subcomponent-like 2): involved in, IDA (occurs in hippocampal mossy fiber to CA3 synapse) PMID:27133466; IMP (occurs in hippocampal mossy fiber to CA3 synapse) PMID:27133466
- Cacng3 (calcium channel, voltage-dependent, gamma subunit 3): involved in, IDA (occurs in glutamatergic synapse; occurs in cerebellum) PMID:18753375; IMP (occurs in glutamatergic synapse; occurs in cerebellum) PMID:18753375
- Nptx1 (neuronal pentraxin 1): involved in, ISO; IEA
- Cacng2 (calcium channel, voltage-dependent, gamma subunit 2): involved in, IDA (occurs in glutamatergic synapse; occurs in cerebellum) PMID:18753375; IMP (occurs in glutamatergic synapse; occurs in cerebellum) PMID:18753375

Genes annotated directly: involved in, ISO (4):
- Git1 (GIT ArfGAP 1)
- Gnai1 (G protein subunit alpha i1)
- Gpsm2 (G-protein signalling modulator 2 (AGS3-like, C. elegans))
- Nptx2 (neuronal pentraxin 2)
